# mirna loading onto risc involved in gene silencing by mirna

Organism: Homo sapiens
Source: Harmonizome dataset GO Biological Process Annotations
Set type: biological process
Association: gene-biological process associations from curated gene annotations
Measurement: association by literature curation

The transfer of a microRNA (miRNA) strand from a miRNA:miRNA duplex onto the RNA-initiated silencing complex (RISC). (Gene Ontology, GO_0035280)

Genes (7):
- ADAR (adenosine deaminase RNA specific)
- AGO1 (argonaute RISC component 1)
- AGO2 (argonaute RISC catalytic component 2)
- AGO3 (argonaute RISC catalytic component 3)
- AGO4 (argonaute RISC component 4)
- DICER1 (dicer 1, ribonuclease III)
- TARBP2 (TARBP2 subunit of RISC loading complex)

Link: http://amigo.geneontology.org/amigo/term/GO:0035280
